# Mesenchymal Stromal cell:Undefined

Organism: Homo sapiens
Source: Enrichr library CellMarker Augmented 2021
Set type: marker genes of a cell type
Resource: http://biocc.hrbmu.edu.cn/CellMarker/

Genes (46):
- CD59 (CD59 molecule (CD59 blood group))
- ADGRE5 (adhesion G protein-coupled receptor E5)
- CDH1 (cadherin 1)
- NCAM1 (neural cell adhesion molecule 1)
- ITGAV (integrin subunit alpha V)
- VCAM1 (vascular cell adhesion molecule 1)
- ENG (endoglin)
- CD63 (CD63 molecule)
- ITGB3 (integrin subunit beta 3)
- NT5E (5'-nucleotidase ecto)
- ERBB2 (erb-b2 receptor tyrosine kinase 2)
- ITGB4 (integrin subunit beta 4)
- MME (membrane metalloendopeptidase)
- THY1 (Thy-1 cell surface antigen)
- ACTA2 (actin alpha 2, smooth muscle)
- IL4R (interleukin 4 receptor)
- TNFRSF1A (TNF receptor superfamily member 1A)
- CD3E (CD3 epsilon subunit of T-cell receptor complex)
- ITGB2 (integrin subunit beta 2)
- ALCAM (activated leukocyte cell adhesion molecule)
- CD3G (CD3 gamma subunit of T-cell receptor complex)
- ITGA5 (integrin subunit alpha 5)
- CD44 (CD44 molecule (IN blood group))
- CSPG4 (chondroitin sulfate proteoglycan 4)
- CD99 (CD99 molecule (Xg blood group))
- CD34 (CD34 molecule)
- SLC3A2 (solute carrier family 3 member 2)
- CD58 (CD58 molecule)
- CD276 (CD276 molecule)
- ITGA2 (integrin subunit alpha 2)
- ITGA1 (integrin subunit alpha 1)
- ITGA6 (integrin subunit alpha 6)
- NGFR (nerve growth factor receptor)
- MCAM (melanoma cell adhesion molecule)
- PDGFRB (platelet derived growth factor receptor beta)
- ITGA3 (integrin subunit alpha 3)
- TFRC (transferrin receptor)
- CD9 (CD9 molecule)
- CD3D (CD3 delta subunit of T-cell receptor complex)
- FZD9 (frizzled class receptor 9)
- CD55 (CD55 molecule (Cromer blood group))
- ANPEP (alanyl aminopeptidase, membrane)
- ICAM1 (intercellular adhesion molecule 1)
- PTPRC (protein tyrosine phosphatase receptor type C)
- ITGB1 (integrin subunit beta 1)
- NRP1 (neuropilin 1)
